DIRAS2
Homo sapiens, Harmonizome dataset Pathway Commons Protein-Protein Interactions

DIRAS family, GTP-binding RAS-like 2. DIRAS2 belongs to a distinct branch of the functionally diverse Ras (see HRAS; MIM 190020) superfamily of monomeric GTPases.[supplied by OMIM, Apr 2004] (NCBI Entrez Gene Database, 54769)

Link: http://www.ncbi.nlm.nih.gov/gene/54769
Set type: interacting protein
Association: protein-protein associations from low-throughput or high-throughput protein-protein interaction data
Measurement: association by data aggregation

Genes (372):
ABCA1, ABCA9, ABCB1, ABRA, ACACA, ACACB, ACTB, ACTC1, ADAMTS20, ADNP, AGK, AGPAT1, AHNAK, AHNAK2, AIFM2, AJAP1, ALDOC, ALPK3, ANLN, AP4B1, ARFGAP1, ARG1, ARID4B, ARID5B, ATM,
ATP5F1C, ATP5PO, ATP6V1D, BAHCC1, BASP1, BICRA, BPTF, BRD10, BRWD1, BUB1, C4A, CA4, CACNA1G, CALCOCO2, CALD1, CALM1, CAVIN3, CBFB, CCM2L, CD59, CDC26, CDC42EP1, CDK5RAP2, CDV3, CENPV,
CEP170, CEP55, CFAP91, CFL1, CHAF1B, CKAP4, CLEC11A, CLSTN1, CLTC, CNOT11, CNOT4, CNP, CNTN1, CNTN5, COX5A, COX5B, COX6A1, COX6B1, COX6C, CPSF2, CROCC, CSF1, CSMD2, CTBP1, CTR9,
CYBA, CYC1, CYP2U1, DACT1, DDX24, DDX47, DDX51, DENND3, DENND6B, DHX58, DIP2B, DNAH8, DNAJB12, DPM1, DPYSL2, DUSP15, DYNC1LI1, DYNLRB1, EHHADH, ELFN1, EP400, EPB41L3, EPC1, ERBIN, ERP44,
ETV3, ETV6, EXOSC1, FAF2, FAM117B, FANCM, FASTKD1, FBN2, FERMT3, FLNA, FN1, FOSL2, FOXC2, FRMD6, FRMPD4, FZD10, FZR1, GABRR1, GEMIN5, GFAP, GFPT1, GNAO1, GNAZ, GNB1, GNB2,
GPM6A, GPR158, GSK3B, GTF3C4, H1-1, H2AC4, H2AZ1, H2BC14, H3-3A, HADHB, HCFC2, HIRA, HK1, HNRNPC, HOXA10, HOXB5, HSD17B4, HSPB1, HTT, IGF2BP2, IL16, IL1B, IMMT, INSM1, ITGAL,
JUN, KALRN, KANK2, KARS1, KCNG3, KIAA0319, KIF12, KIF20B, KLF10, KMT2A, LANCL1, LBX2, LCN12, LGALS1, LGALS7B, LIMS1, LOX, LRP1B, LUZP1, MAGEB10, MAGI1, MAP1A, MAP3K1, MAP3K5, MAP3K7,
MAP7D1, MAST4, MATN4, MAX, MCF2L2, MCM4, MCTP2, MED12L, MFHAS1, MIB1, MIDEAS, MRGBP, MRPL14, MRTFA, MTRF1, MUC3A, MUC5AC, MYC, MYO18A, MYO1D, NAIP, NAV3, NCOR1, NCOR2, NDUFA13,
NDUFA9, NDUFB10, NDUFB9, NDUFS1, NDUFS3, NDUFS5, NDUFV1, NEGR1, NFIL3, NOMO2, NPC1L1, NPR1, NPTN, NPTX2, NRDC, NTM, NUP98, OBSCN, OPCML, OPHN1, OTUD4, PADI2, PALD1, PCBP2, PDHA2,
PDLIM4, PDS5B, PFDN2, PGD, PHF20, PHF6, PITX2, PKM, PLA2G4A, PLEKHH1, PLOD2, PLP1, PML, POLG, POLR3A, POP4, PPA2, PPIP5K2, PPP1CB, PPP2R3B, PREX2, PRG4, PRKAR1B, PRNP, PRR11,
PRRC2A, PSMA3, PSMC1, PSMD2, PTBP1, QPCTL, RAB10, RAB11FIP5, RAC1, RAD50, RAG1, RALGAPA1, RBFA, RBFOX2, RBM10, RBM39, RFX7, RIMS2, RPL26L1, RPP30, RPRD2, RPS16, RPS2, RPS21, RPS27L,
RRM1, RRP1B, RUNX1, RUNX2, SACS, SAMD9L, SBNO2, SDF4, SDHA, SEC11C, SEPTIN7, SERPINH1, SETX, SGO2, SH3RF1, SHANK2, SHE, SIPA1L3, SIRPA, SLC25A10, SLC25A12, SLC6A1, SMARCA5, SMC6, SMTN,
SMYD4, SNAP25, SNRPD2, SNRPF, SNX19, SPATA31H1, SQOR, ST6GALNAC6, STX1A, STX1B, STXBP1, SUCLG1, SUCLG2, SYNE1, SYP, SYT2, TAF2, TBL2, TDG, TENM2, TEX2, THY1, TMEM131L, TMPRSS11A, TNFRSF18,
TNPO1, TNR, TNS2, TPH1, TPP1, TRABD2A, TRAK1, TRAP1, TRPM1, TRRAP, TUBA4A, TUBB3, TUBB6, TUFM, TXN, UBA1, UBA52, UBC, UBTF, UQCRC1, UQCRC2, UQCRFS1, UQCRH, USP10, USP36,
USP48, VDAC1, VDAC2, VDAC3, WDFY3, WIPF1, XKRX, XYLT1, YAF2, YWHAG, ZBTB18, ZBTB40, ZC3H18, ZC3H7B, ZFHX3, ZNF106, ZNF354B, ZNF541, ZNF586, ZNF703, ZNF740, ZZEF1
